Organism: Homo sapiens
Source: Enrichr library Rummagene transcription factors
Set type: gene sets mined from supplementary tables of open-access papers
Resource: https://rummagene.com/

Genes (506):
ABHD17C, ABHD5, ABRAXAS1, ADAMTS14, ADAMTS4, ADCY6, ADRB2, AEN, AFF2, AGFG2, AK5, ALDOC, ALG12, AMACR, AMN1, ANAPC10, ANKRD33B, AOC3, APOC1, ARHGAP5, ARHGEF17, ARHGEF18, ARHGEF19, ARL6IP6, ARMCX2,
ARNT2, ARRDC4, ARSG, ARSK, ASPHD2, ATAD2, ATOH8, ATPSCKMT, AUTS2, BAG4, BBIP1, BBS1, BCL11A, BCL11B, BCL9, BLNK, BMP1, BMP6, BNIP1, BRMS1L, C1QC, C1QTNF1, C2CD4B, CA12, CABLES1,
CARF, CASK, CASP8AP2, CASTOR1, CCL18, CCL19, CCL24, CCL3, CCL3L1, CCL3L3, CCM2L, CCP110, CD180, CD300LB, CD93, CDKN2A, CDKN2B, CDR2, CEACAM3, CEACAM4, CEMIP, CEP19, CEPT1, CFAP68, CHM,
CHPF, CISH, CKS2, CLCF1, CLEC10A, CLEC4D, CLIC3, CMTM4, CNRIP1, COPZ2, COX19, CR1, CR1L, CRADD, CREB5, CRIPT, CRISPLD1, CSF3, CSNK2A2, CTHRC1, CTSO, CXCL1, CXCL13, CXCL2, CXCL3,
CYB5D1, CYGB, CYP27B1, CYP2U1, DBN1, DCK, DCSTAMP, DEPP1, DHFR, DHFR2, DHRS9, DMD, DMWD, DNAAF2, DNAJC14, DNAJC18, DNAJC6, DNAL1, DNER, DOCK7, DOK4, DPEP2, DYNLT2B, DYRK3, EBF1,
EBPL, ECHDC3, EDN1, EHBP1, ELOVL6, ENC1, EPB41L5, EPHA2, ERBB2, ETV3L, EVC, EXO5, F2RL1, FABP4, FAM124A, FAM149B1, FAM89A, FANCD2, FANCI, FBXO2, FBXO8, FCN1, FCN2, FCRL2, FEM1A,
FGF2, FIGNL1, FJX1, FKBP14, FLT1, FOSL1, FRS3, FUT7, FUT8, GCNT4, GET1, GGT5, GID4, GJC2, GLCCI1, GLIS3, GMCL1, GMCL2, GNB5, GNG10, GOT1, GPANK1, GPATCH2, GPATCH8, GPSM1,
GRAMD2B, HACE1, HAL, HAMP, HES1, HEY1, HIPK1, HIVEP1, HLCS, HMG20A, HRH1, HS3ST2, HS3ST3B1, HTRA4, HYCC1, ID1, IFT22, IFT52, IFT57, IGFN1, IL18R1, IL1RAP, IL6, INHBA, IQSEC3,
ISOC1, ITGA1, ITGA4, ITGB3BP, ITGB8, JADE1, JAM3, KCNJ5, KCTD18, KCTD3, KIAA1671, KIF3A, KIF3C, KIFAP3, KIFBP, KLHL14, KLHL20, KRT18, L2HGDH, LAD1, LAMA5, LAMB3, LCLAT1, LCOR, LILRA1,
LILRA2, LILRA3, LILRA4, LILRA6, LILRB1, LILRB2, LILRB5, LIMCH1, LIN7A, LMCD1, LMTK2, LPL, LRIG1, LRP12, LRRC37A, LRRC37A2, LRRC37A3, LRRC37B, LRRC4, LRRC40, LTN1, LY86, MAN2A1, MANEA, MAP1LC3A,
MAPK7, MAPK8IP1, MAST4, MB21D2, MCM2, MCM4, MCM6, MCM8, MED21, MEIS3, MEIS3P1, MEIS3P2, MET, METTL2A, METTL2B, METTL4, MEX3C, MEX3D, MFAP3, MME, MN1, MNAT1, MOB3B, MRRF, MS4A1,
MSR1, MT1X, MT2A, MTAP, MTERF1, MTHFD1L, MTHFS, MTRF1, MYB, MYO7A, NCR3, NDUFA7, NECTIN4, NEMP2, NES, NEU4, NFAT5, NGRN, NHERF2, NIP7, NKIRAS1, NKX3-1, NMT2, NOA1, NOMO1,
NOMO2, NOMO3, NPHP3, NPHP4, NR2C1, NR4A2, NT5E, NTSR1, NUAK1, NUDT19, OBSL1, OLFM2, OLFML3, OSM, OTUD6B, OTUD7B, P4HA2, PABPC1L, PANX2, PDCD10, PDE4D, PDGFA, PDIK1L, PDPN, PGAP1,
PGM2L1, PHLDA2, PIAS3, PKD2L1, PLA2G12A, PLEKHA5, PLEKHN1, PLTP, PMAIP1, POLG2, POLH, POMGNT2, PPM1H, PPM1L, PRDM8, PSAT1, PSD3, PTGS2, PTPN22, PYCR3, RAB23, RAB3IP, RANBP2, RASA2, RASGRP1,
RAVER1, RBBP8, RBBP9, RDH10, RETN, RGS16, RHOH, RNASEH1, RRAD, RRAS2, RTN4R, RTN4RL2, RUBCNL, RWDD2A, S1PR3, SACS, SAMTOR, SANBR, SCMH1, SCRN3, SDS, SEMA4F, SGPP1, SHLD3, SIGLEC10,
SIGLEC11, SIGLEC16, SLAMF9, SLC16A10, SLC16A6, SLC16A7, SLC1A2, SLC24A3, SLC25A14, SLC25A22, SLC25A4, SLC30A4, SLC41A1, SLC60A2, SLC7A5, SLCO2B1, SLCO4A1, SLX4, SLX4IP, SMC2, SMOX, SMPDL3A, SNX16, SNX25, SOX5,
SPA17, SPATS2, SPDL1, SPRTN, SRGAP2, SSBP2, STAC3, STEAP1, STEAP1B, STK26, STON1, STON1-GTF2A1L, STRIP2, STRN3, STX17, STX2, SUCLA2, SVIL, SYNC, TARS3, TASOR2, TASP1, TBC1D30, TBC1D31, TBCK,
TBPL1, TCAF2, TCAF2C, TCEAL1, TCEANC2, TIAM1, TKTL1, TLR7, TM2D1, TM4SF1, TMEM132A, TMEM184C, TMEM234, TMEM37, TMEM45A, TMEM64, TMEM68, TMTC3, TNFRSF10A, TNFRSF10B, TNFRSF10C, TNFRSF10D, TNFRSF13B, TNFRSF21, TNIP3,
TNNI2, TP53INP2, TREM2, TRIM32, TRIM36, TRIM59, TRIM6, TRIM68, TRPC1, TRUB2, TSPAN5, TSPYL4, TTC21B, TTC8, TTF1, TXNDC16, TYW1, TYW1B, TYW5, UBN2, UGGT2, USP13, USP27X, USP9Y, UTP14A,
UTP14C, VPS13A, WDR47, WNT5A, WRN, YEATS4, ZBTB45, ZBTB5, ZC2HC1A, ZC4H2, ZDBF2, ZDHHC23, ZFP14, ZFP92, ZFTA, ZFYVE9, ZMAT1, ZNF184, ZNF250, ZNF267, ZNF286A, ZNF286B, ZNF322, ZNF469, ZNF471,
ZNF512B, ZNF696, ZNF770, ZNF836, ZNF841, ZSCAN18

Gene list: PMC6433273-pone.0214296.s009.xlsx-Table D-S4 Table Differentially Expressed mRNAs In Human Primary Monocytes After 24 Hours Of LPS Stimulation IRF6
Study: PMC6433273
